GWAS Catalog 2025
Organism: Homo sapiens
Source: Enrichr
Each entry lists genes mapped to variants associated with a trait.

RNF146, GRN, MAPT, CENPW, CRHR1, STH, RSPO3 (INTRACRANIAL VOLUME)
RIC8A, TNRC6B, CDC42, WNT4, BET1L (GYNECOLOGIC DISEASE)
LIMS1, TBX15, ALX4, GCC2, ATP11B, SOX2, BCL2 (EXCESSIVE HAIRINESS)
NUP210L, RSBN1L, UNC5D, INTS3, CYP7B1 (VEGETABLE CONSUMPTION)
ADAMTS2, NPAS2, FOXP1, TANGO2, SMAD3, GBE1 (INTRAOCULAR PRESSURE AND CENTRAL CORNEAL THICKNESS (MULTI-TRAIT ANALYSIS))
ZFHX3, TTN, CCDC141, PITX2, KRT8, SCN10A (SICK SINUS SYNDROME)
INSYN2B, FAM124A, GALNT13, ADAM12, KCNIP1, DOCK2, PDGFRL (PLACENTAL ABRUPTION)
SIK3, GRM4, PYY, LPL, SLC12A3 (HDL LEVELS X FISH OIL SUPPLEMENTATION INTERACTION (2DF))
ENC1, AGR2, UNC5C, AGR3, TMEM106B (RESIDUAL COGNITION)
CDH23, SORT1, CELSR2, GRN, MYBPHL, PSRC1 (PROGRANULIN LEVELS)
TMEM26, LSP1, BPNT2, ETAA1, FAM117A, RHOBTB1 (MILK ALLERGY)
CLYBL, FUT3, FUT2, TCN1, MS4A3, FUT6 (VITAMIN B12 LEVELS)
ZNF385D, ADGRL3, ELOVL4, PTPRD, ADCY9, SH3BGRL2 (PARTIAL EPILEPSIES)
NEDD4, CNTN4, MACROD2, LRRC20, SPON1, TACR1, UBE2A (BRAIN CONNECTIVITY)
RNF126, TCF20, COL4A2, FOXO1, COL4A1 (ARTERIAL STIFFNESS)
DAP, NR5A2, IFTAP, PAFAH2, JPH2 (CERVICAL HIGH-RISK HUMAN PAPILLOMA VIRUS INFECTION (PERSISTENT))
MICB, MICA, HLA-B, HLA-C, HLA-DQB1, HLA-DRB1, HLA-DQA1 (PNEUMONIA)
ALDH2, SUPT3H, ZFHX3, PITX2, HDAC9, CDC5L, SPSB4 (STROKE (ISCHEMIC))
BCAS1, ADCY2, ADGRL4, CEP85L, RXRG (BIPOLAR DISORDER (AGE OF ONSET LESS THAN21) OR ATTENTION DEFICIT HYPERACTIVITY DISORDER)
RNF111, NTM, SLTM, CIMAP1D, FHIT, RGMB (ASPERGER DISORDER)
TNFRSF11A, TNIP1, HLA-DRB1, PTPN22, CTLA4, HLA-DQA1 (MYASTHENIA GRAVIS)
F12, MED23, F11, ENPP3, CYP4V2, KLKB1 (L-ARGININE LEVELS)
DEFB112, MCTP2, RGMA, STXBP6, NOVA1, TFAP2D (OVERWEIGHT STATUS)
JCAD, IREB2, CHRNA5, TRAPPC9, SOWAHB, HHIP, CHRNA3, HYKK (EMPHYSEMA DISTRIBUTION IN SMOKING)
TAAR6, ZNF169, TAAR8, TBXAS1, DNAH9 (CEREBELLUM GROWTH)
SCARA5, IRX6, RXYLT1, SMURF1, MMP2, IL2RB, KPNA7 (LACK OF PREMEDITATION)
LPP, PTGER4, POU2AF1, THBS3, RSPO3 (SERUM UREA LEVELS)
SP3, EIF4E, RELA, TSPAN5, CADM2, CDCA7, GNAL (SENSATION SEEKING)
ATP11A, LRRC28, THSD7B, INPP1, NFAM1 (MACHADO-JOSEPH DISEASE (AGE AT ONSET))
EIPR1, TLR4, PPARA, DEFB131A, DRD5, ARSJ, BRINP1, MYT1L (IMPULSIVITY (MOTOR))
VSTM4, GJA3, GABRB3, TSPAN32, SEMA6D (PERICALCARINE CORTEX VOLUME)
SRSF6, L3MBTL1, MYEOV, TENT5A, TP53BP1, NUMA1, SPTBN4 (ANTIBODY LEVEL IN RESPONSE TO INFECTION)
CRACR2A, PDE3A, NXPH2, SALL4, ARL6 (MALE INFERTILITY)
B3GNT3, FUT2, FAM3B, CA11, FUT6, AFP, ABO, PPIP5K1 (TUMOR BIOMARKERS)
BUD13, APOA5, SCARB1, CYP4F2, ZPR1 (VITAMIN E LEVELS)
IRF4, TYRP1, TTC3, SLC45A2, HGS, NPLOC4, OCA2, HERC2 (EYE COLOR TRAITS)
SGSM2, MADD, PCSK1, C2CD4B, ARAP1, VPS13C, SLC30A8, C2CD4A (FASTING BLOOD PROINSULIN LEVELS)
GRM8, SIK3, BTBD3, ACOD1, CPA6, APOA1, ARFGEF1 (HEARING FUNCTION)
PSME2, STK3, ADAMTS14, RNF31, TBX20 (SUICIDE BEHAVIOR)
SCN2A, IFI44L, CD46, SCN1A, ANO3 (FEBRILE SEIZURES)
